Organism: Homo sapiens
Source: Harmonizome dataset DISEASES Text-mining Gene-Disease Association Evidence Scores 2025
Set type: disease
Association: gene-disease associations from automated text-mining of biomedical literature
Measurement: association by text-mining

Genes (616):
CTNNB1, APC, PECAM1, KRAS, LGR5, TP53, CD34, CEACAM5, CDX2, PTGS2, MLH1, CCND1, IL6, BRAF, STAT3, PDPN, MYC, FLT4, MSH2, KRT20, PROX1, CDH1, PIK3CA, AKT1, MSH6,
PMS2, IL17A, TNF, LYVE1, IL1B, EGFR, IL10, TGFB1, CALB2, MUC2, SMAD4, PCNA, CD8A, ACTB, AXIN2, IFNG, KRT7, EGF, PIK3CG, AFP, HNF4A, BCL2, MTOR, VEGFC, CD4,
CASP3, PIK3CD, RSPO1, PIK3CB, DCLK1, PTEN, GAPDH, CDKN2A, AXIN1, IL22, ODC1, NRAS, LRIG1, GAST, PXDN, PXDNL, ASCL2, CD44, ITGAM, HPGD, TLR4, KIT, EPCAM, DDX53, CXCL8,
GSK3B, TGFBR2, CXCL1, MAPK3, ALB, CD68, OLFM4, MSH3, MUC1, MUTYH, IGF1, PTPN11, BCL2L1, PTPRC, RNF43, JUN, NFKB1, WNT3A, NOG, MYD88, MMP7, ESR1, ERBB2, FOXP3, MMP9,
CDKN1A, CRP, RAG2, CD274, CHGA, KRTAP4-5, BIRC5, INS, PPARG, HRAS, HIF1A, TLR2, CCL2, IL1A, SRC, NF1, VEGFD, IL4, MAP2K1, AREG, PTGES, KRT5, VWA2, PROM1, FBXW7,
SYP, MUC5AC, LOX, MGMT, MDM2, SOX9, IL18, OCLN, CHRNG, FOXC2, TJP1, BAX, SNAI1, IGF2, SEPTIN9, PMS1, KDR, IL11, PAPPA, IL2, SMAD3, LZTR1, FFAR2, ATM, SHOC2,
REG3G, FN1, CXCR2, MMP2, NLRP6, NFKBIA, TBX21, SFRP2, WT1, TCHP, SOS1, CSF2, PTGER4, SMAD2, PIK3C3, IKBKB, IGF1R, DHRS9, LEF1, TCF7L2, CEACAM6, NOD2, ANO1, CXCL2, CHRND,
CA7, WIF1, H3C12, KLF4, H3-4, DNMT1, SFRP1, IL17RA, H3-5, H3C13, PPARD, PGR, POLD1, BMPR1A, H3-3B, CASP9, CCL5, SLC2A1, VWF, ARG1, VIL1, HLTF, POLE, FGF2, CASP8,
IL13, HDAC9, NOTCH1, CXCL5, BRCA1, PAX8, WNT5A, CDH17, EPHB2, OGG1, PARP1, SLC26A3, REEP5, BUB1B, GUSB, GSTP1, ITGAX, ZNRF3, MUC6, CLDN1, CDK4, LEP, CSNK1A1, STRA6, CTLA4,
KRT19, PTGS1, MLH3, POTEF, NKX2-1, CDH2, CXCL12, HCAR2, DNTT, ANXA5, IFNA2, EREG, CYCS, CXCR4, BMI1, GOLGA8B, GATA3, SOX18, CDK2, COMMD3-BMI1, EPHB3, BMP3, ALDH1A1, IL17F, MRC1,
TFF3, TLR5, CCNL2, ATOH1, IFNA1, ATP4A, AFAP1, ATP12A, MCL1, IRS1, CCBE1, NOS2, FOXO3, MPO, PITX1, SST, TNKS, NEUROG1, DKK1, FOS, AMER1, NR1H4, GLB1, ESR2, FABP6,
TNKS2, ENPP7, CLDN7, PHGDH, FLT1, RASA1, NDRG4, IGFBP3, GNAS, SLC5A8, HGF, RHOA, FGF10, JAK2, IL17C, CCSAP, IL6R, STAT1, CR2, TYMS, FGF7, CCR2, S100A8, TGFBR1, CHRNA1,
CXCL10, IFNA6, CLDN2, ITGAE, IFNA17, MET, ZEB1, TFF2, STAT6, RUNX3, RAG1, NOD1, PTGES2, CDKN1B, IFNA13, FABP1, STK11, YAP1, CASP1, ALOX15, SOCS3, IL1R1, JAG1, TIGIT, IFNA4,
NTRK1, IFNA7, IFNA16, NCAM1, XIAP, IFNA8, IFNA14, IFNA21, IFNA10, IFNA5, NTHL1, SOX2, SLC26A2, GZMB, SMOX, AHR, CXCL9, ENO2, CEMIP, CALD1, A2ML1, CREB1, CCNB1, BRCA2, GUCA2A,
CDK1, GREM1, RPS6KB1, IL22RA2, MAP2K2, SOS2, ALCAM, PDE5A, SNAI2, RSPO2, B2M, EIF2AK3, CHUK, PKM, CDX1, CD163, RAPSN, ICAM1, FGF9, GPX2, BMP4, CSF3, NLRP12, DNMT3B, ALOX5,
GATA6, ITGA9, IL23A, PIEZO1, MAPRE1, RSPO3, SATB2, SOCS1, BCL2L11, FGF3, MME, CDC42, SYNGAP1, PTGER1, GCG, RDH5, RET, SGK1, GUCA2B, UGT1A6, CCL20, ACVR2A, SDC1, FGF16, IL23R,
FGF18, NQO1, FGF20, CCL3, RELA, CCL4, TIAM1, GPT, FGF4, REG4, CCK, PDGFRA, FGF17, KLK3, WNT1, ACR, PDCD1, FGF5, ADIPOQ, NRP2, APEX1, TCF4, LCN2, PLA2G2A, EZH2,
FGF22, FGF8, HDAC1, MUC4, FGF6, PIP, LRP5, CD86, GSTA4, SIGIRR, NKD1, ACKR2, CACNA1G, FOXF1, CHEK2, ALPI, NFE2L2, THBS1, CDH3, LRP6, IDO1, TEK, FAM181A, IL5, CXCL3,
RRAS, AMACR, WNT3, NMU, ELAVL1, TNFRSF10B, SPHK1, PDGFRB, DCC, NOX1, CXCR1, BUB1, SHH, DKK3, ILK, CCR9, DEFA6, HIC1, MSI1, CYP27B1, MMP3, KRT8, TGFA, HSPA5, ERBB3,
SDHC, MAPK7, CD19, SLCO2A1, ALK, TWIST1, NTN1, TSC2, HSP90AB1, CSF1, MAPK8, WNT2, SOX10, SYNE1, IL33, SLCO6A1, RETNLB, SIRT1, MBD4, RXRA, GPX3, IGFBP2, AIM2, FFAR3, NOTUM,
EP300, APLNR, CD79A, TMPRSS13, CLDN3, THOC6, PTK2, PPARA, AKT2, ALX4, CCDC80, WRN, EPHB4, HOPX, PIGR, SRY, NCR1, SDC2, CYP24A1, ALDH1B1, MYOG, ARG2, TERT, GLI1, IL17RC,
VCAM1, STAT5B, RASSF2, HSP90AA1, MAPK1, CASP7, DOK7, PRKACB, PLSCR2, SMAD7, VIM, CXCR3, GATA4, CCKBR, EPAS1, SPDEF, KRT18, NLRC4, POU5F1, CCR6, CCRL2, E2F1, CYP1A1, AURKA, MUC17,
TNFRSF1A, CD5, LMNB1, BTRC, HMGB1, CDK6, ARHGEF4, IL15, AR, TG, ACVR1B, ETS2, GPX7, MEN1, STAT5A, MKI67, GPX6, CD80, TFPI2, CD24, MPG, GSTT2B, SFRP4, SDR9C7, KLF5,
RIPK2, SLC15A1, CCND2, HPRT1, TIMP1, HDAC2, NANOG, GPX5, GPX8, HMOX1, PRKDC, SPN, DLL1, CEACAM7, TNFRSF19, REL, KLK14, HBEGF, TMIGD1, LDHA, EGR1, TLR9, ATG7, IL17RB, FLCN,
SERPINE1, LGR4, ITGA2, CASR, HMGA2, DPP4, GDF15, ABCG2, ERV3-1, ZNF280C, PPIG, RIPK3, FEN1, CHD7, FASLG, TNFSF10

Gene set: Lymphangioma
